Curated Gene Ontology annotations of one organism
Evidence codes: IMP mutant phenotype

nitrogen cycle metabolic process (biological process, GO:0071941)
- napA (Periplasmic nitrate reductase): involved in, IMP PMID:10227138

Organism: Cereibacter sphaeroides f. sp. denitrificans
